Organism: Nakaseomyces glabratus CBS 138
Source: Gene Ontology annotations
Aspect: biological process
Evidence codes: IEA electronic annotation

Genes annotated directly (2):
- CAGL0B04675g: acts upstream of or within, IEA
- CAGL0H03949g: acts upstream of or within, IEA

GO term: nuclear-transcribed mRNA catabolic process, non-stop decay
The chemical reactions and pathways resulting in the breakdown of the transcript body of a nuclear-transcribed mRNA that is lacking a stop codon.
Identifier: GO:0070481
Synonyms: non-stop decay; non-stop mRNA decay; nonstop mRNA decay; nuclear-transcribed mRNA breakdown, non-stop decay; nuclear-transcribed mRNA catabolism, non-stop decay; nuclear-transcribed mRNA degradation, non-stop decay
Parent terms: is a nuclear-transcribed mRNA catabolic process
